# positive regulation of protein import (GO:1904591)

Organism: Mus musculus
Source: miEAA, GO Annotations indirect mature

microRNAs (18):
mmu-miR-425-5p, mmu-miR-30d-5p, mmu-miR-20a-5p, mmu-miR-541-5p, mmu-miR-30a-5p, mmu-miR-15a-5p, mmu-miR-149-5p, mmu-miR-30e-5p, mmu-miR-30c-5p, mmu-miR-135a-5p, mmu-miR-200b-3p, mmu-miR-362-5p, mmu-miR-17-5p, mmu-miR-758-3p, mmu-miR-16-5p, mmu-miR-384-5p, mmu-miR-106a-5p, mmu-miR-30b-5p
